RICTOR
Homo sapiens, Harmonizome dataset Pathway Commons Protein-Protein Interactions

RPTOR independent companion of MTOR, complex 2. RICTOR and MTOR (FRAP1; MIM 601231) are components of a protein complex that integrates nutrient- and growth factor-derived signals to regulate cell growth (Sarbassov et al., 2004 [PubMed 15268862]).[supplied by OMIM, Mar 2008] (NCBI Entrez Gene Database, 253260)

Link: http://www.ncbi.nlm.nih.gov/gene/253260
Set type: interacting protein
Association: protein-protein associations from low-throughput or high-throughput protein-protein interaction data
Measurement: association by data aggregation

Genes (222):
HSPA1B, GNB1L, YWHAQ, RNF2, VPS33B, DENND1A, EIF4E2, RPS3A, MTOR, RALGPS2, GRIP1, AKT2, NELFB, ELAVL1, CLASP2, TSC1, CPS1, RPL26, TBC1D22A, PPFIA1, PRKCA, DDX6, PARP8, PTPN13, SRGAP2,
GARRE1, R3HDM2, PTPN14, TBC1D5, MLST8, KSR1, EPB41L3, GNG2, PDIA3, YWHAB, RASAL2, SH3PXD2A, TELO2, PPFIBP1, MAPKAP1, LUZP1, NELFA, GAPVD1, PI4KB, FLNA, DDB1, LMO7, TBC1D22B, REEP4, RPS6KB2,
ETV7, HDAC7, TSC2, WIZ, PRR5, FBXW7, ABLIM1, IRS4, PHLDB2, NCKIPSD, UBC, RPL23, PIK3C2A, PLD2, AKT3, TPD52L1, RPS6, OTUD4, SORBS1, TP53BP2, SACK1B, PAK4, NCKAP1, TUBB, CEP170B,
MAP2K2, KIAA0930, PPP2R5D, SORBS2, PLD1, KLC4, STAM, HDAC5, AMPD2, EIF4EBP1, NUCLEOLIN, ABHD16A, PFKFB2, PRPF31, CYFIP2, MAP3K2, BLTP3B, RTKN, NADK, KLC2, CYLD, MTREX, CDC25C, SH3RF3, FOXO3,
RAB11FIP2, EDC3, DHRS4, TIA1, MARK3, SH3RF1, HGS, EXO1, DENND4C, RPL13, CAD, HDAC4, CRTC3, WDR77, TUBA1A, VIPAS39, FBXO9, BAD, RPL17, GIGYF1, DOCK11, R3HDM1, CBL, RPS6KB1, MAST2,
HSPA4, TRIM32, PLEKHA7, PREX1, HNRNPUL1, USP8, AKT1, TANC2, DHX36, CUL1, PRKCZ, RPS16, TBC1D4, IRS2, SAMD4B, AKT1S1, SHKBP1, PPM1H, MAP2K1, ZFP36L2, YWHAE, KIF1C, MARK2, SFN, PRR5L,
KIF1B, WNK1, AGAP3, ILK, NAV1, KIAA1671, TTI1, TTC28, STK38, CLASP1, USP54, RPS9, PRMT5, YWHAG, EHMT2, RAPGEF6, LIMS1, SHROOM3, TUBA1B, RPS18, MARK1, DEPTOR, BRAF, BAIAP2, DENND4A,
ZCCHC8, MTMR12, ARHGEF2, RPS5, SIPA1L3, CDK18, RPL23A, CLTC, SAMD4A, CDYL, STK3, ARAF, CDK16, ZNF24, GNB1, CDK17, LARP1, PLEKHA5, DMTN, PUM1, LIMA1, KRT10, CCDC6, DHRS7, HDAC1,
FKBP8, SGK1, NF1, CDC42EP1, PKP2, CAMKK1, RAF1, RBX1, RACK1, YWHAZ, PINK1, YWHAH, BRCA1, RPTOR, CRTC2, RBM10, CEP170, GIGYF2, TBC1D1, USP9X, RPL7, RAB11FIP1
